# glycerophosphocholine phosphodiesterase activity

Organism: Sus scrofa
Source: Gene Ontology annotations
Aspect: molecular function
Evidence codes: IBA biological aspect of ancestor; IEA electronic annotation

Catalysis of the reaction: H2O + L-1-glycero-3-phosphocholine = glycerol-3-phosphate + choline.

Genes annotated directly (2):
- GDPD5 (glycerophosphodiester phosphodiesterase domain containing 5): enables, IEA
- GPCPD1 (glycerophosphocholine phosphodiesterase 1): enables, IEA; IBA

Identifier: GO:0047389
Parent terms: is a phosphoric diester hydrolase activity
